# SW1573 LUNG TenPx33

Organism: Homo sapiens
Source: Enrichr library CCLE Proteomics 2020
Set type: proteins with high abundance in a cell line or tissue by mass spectrometry
Resource: https://portals.broadinstitute.org/ccle

Genes (550):
ACAT1, ACAT2, ACBD6, ACBD7, ACOT2, ACYP1, ADAMTSL4, ADCY3, ADGRG2, ADGRG6, ADRM1, AK6, ALAS1, AMER1, AMN1, ANAPC10, ANKIB1, ANKRD2, ANKRD36C, ANLN, ANO6, ARB2A, ARMCX5, ARNT2, ATXN7L1,
B4GALT6, BACC1, BAIAP2L1, BAP18, BCAN, BCL2L15, BCL7B, BCLAF3, BIN3, BIRC2, BMP4, BOD1, BOK, BOLA3, BRIP1, BTBD2, BTBD9, BUB3, C14orf119, C1orf122, C5orf22, CAAP1, CALHM5, CARD10, CAST,
CASTOR2, CCN2, CCNB1, CCND3, CCNH, CD70, CDC25C, CDC42BPA, CDCA3, CDCP1, CDKN1A, CDSN, CDT1, CENATAC, CENPH, CENPM, CENPS, CEP162, CEP20, CETN2, CETN3, CFP, CHCHD3, CHCHD6, CHDH,
CHFR, CHST14, CHST3, CLIP1, CLK4, CLN3, CLPP, CLTB, CMC2, COL13A1, COPRS, COX20, CRAT, CREBZF, CRK, CRY1, CSTF1, CTNNAL1, CTNNBIP1, CTPS1, CUEDC1, CWF19L1, CYB5D2, CYCS, DCAF10,
DCAF15, DCDC1, DDA1, DDB1, DDB2, DDX11, DDX43, DENND1A, DGCR6L, DGKK, DIMT1, DLG1, DLG2, DNAJB12, DNAJB4, DNAJB6, DNMBP, DOT1L, DR1, DRAP1, DSCC1, DSE, DSN1, DTX2, DUS3L,
EIF5A2, ELOB, ENTPD8, EPHB6, ERCC1, ERCC8, ETHE1, EVA1A, EXOSC1, EXOSC3, EXOSC4, EXOSC5, EXOSC6, EXOSC7, EXOSC8, FAAP24, FAM135A, FAM169A, FAM171B, FAM50A, FAM89A, FANCI, FARP1, FAS, FBXO21,
FBXO42, FCHSD1, FDXR, FEZ1, FEZ2, FTO, G3BP1, G6PC3, GAS2L1, GATA4, GATD1, GEMIN4, GEMIN6, GFM2, GINS4, GLS, GNA11, GOLGA8Q, GPATCH11, GPRC5C, GRPEL2, GSTT2, GTF2F2, GTF3C6, HAGH,
HAUS7, HDGFL2, HDIP1, HELLS, HIF1AN, HJURP, HLA-F, HMMR, HMOX2, HNRNPF, HOXA10, HOXA11, HOXB7, HOXD13, HOXD9, HPX, HSPA4L, HYI, IFT140, IFT22, IFT54, IGSF9, IL17RC, IL6ST, ILDR2,
ITGB1BP1, ITGB7, ITPKA, IVNS1ABP, IWS1, JADE2, JARID2, JPH2, KBTBD7, KCNMA1, KCNN4, KCTD5, KDM4D, KIAA1549L, KIF1C, KIFBP, KIN, KITLG, KIZ, KLF1, LEO1, LIMA1, LIN52, LMNB2, LNPEP,
LRP11, LRP8, LRR1, LRRC20, LRRC8E, LRRFIP2, LSM10, LSM11, LSM2, LTV1, MACF1, MACROD1, MALT1, MAMDC2, MANEAL, MAPK10, MAPK8, MAPK9, MBIP, MDM2, MEA1, MECR, MED7, MEFV, METTL3,
MGME1, MICA, MID1, MIF4GD, MIIP, MIS12, MMADHC, MMS22L, MPDU1, MPHOSPH6, MRAS, MRGBP, MRPS22, MRPS23, MSL3, MTRF1L, MTUS2, NAA38, NABP1, NACA4P, NACC2, NASP, NCBP2, NCBP3, NCEH1,
NDUFA2, NDUFB1, NEBL, NEMP1, NEU3, NFIC, NFU1, NPM1, NR2F1, NSL1, NT5DC3, NTMT1, NUCKS1, NUP37, NXN, NXT2, ODC1, OIP5, OLFML2B, OTUD5, PABIR2, PACC1, PAH, PALD1, PARD3,
PAWR, PCBD1, PCBD2, PCBP4, PCDHGB1, PCNA, PDCD2, PDE6D, PDHB, PDLIM1, PDXK, PEAR1, PEMT, PER3, PEX11G, PHAX, PHLDB2, PHYH, PIAS4, PIGG, PIK3R6, PKN3, PLD2, PLD6, PLEKHM1,
PLIN3, PLK2, PMF1, PMF1-BGLAP, PNPLA6, POC1A, POLA1, POLA2, POLD2, POLD3, POLE4, POP7, PPIE, PPM1G, PPME1, PPP1R15A, PPP4R4, PPWD1, PRDM1, PRF1, PRIM1, PRIM2, PRIMPOL, PROCR, PROSER2,
PSG6, PSG9, PSMA1, PSMA2, PSMA4, PSMA5, PSMA6, PSMB4, PSMB9, PSMC3, PSMC4, PSMC5, PSMC6, PSMD9, PSPH, PSRC1, PTMS, PTPN1, PTPN14, PURA, PURB, PUS7, RAB20, RAB3B, RAD17,
RAD51C, RANBP3, RASIP1, RASSF1, RBBP7, RBM18, RCC1L, RELT, RFC2, RFC4, RFC5, RFESD, RIOK2, RNASE6, RNF115, RNF40, ROR1, RPP25, RPRD1B, RTBDN, RTCB, RTN4RL2, RWDD1, SAP30L, SEC61A2,
SEMA4F, SEMA5A, SFN, SFSWAP, SFXN1, SGMS1, SGPL1, SGTA, SH3BP5L, SHCBP1, SIMC1, SIRT1, SIVA1, SKA2, SKP1, SLC16A4, SLC18B1, SLC25A24, SLC25A35, SLC25A40, SLC29A1, SLC2A3, SLC35A5, SLC4A1AP, SLC6A6,
SLF1, SMOC2, SNPH, SNX16, SNX21, SNX5, SORT1, SOX9, SPA17, SPAG1, SPAST, SPEG, SPIN3, SRP9, SRSF9, SSU72, STAMBP, STAMBPL1, STEAP2, STMN3, STRA13, STRADA, STRN, STUB1, STYXL2,
SUCLG1, SUCLG2, SUFU, SUMF2, SUMO1, SUPT3H, SUSD2, SYBU, SYNE3, TADA2B, TAF11, TAF7, TAF8, TAX1BP1, TBC1D2, TCF7, TCOF1, TCTN2, TEAD2, TEN1, TESMIN, TEX30, TGM2, TGM5, TIMELESS,
TIMM17B, TIPIN, TLCD3A, TMEM63B, TNFRSF8, TOR2A, TOR4A, TRA2A, TRAF6, TRIM14, TRIM71, TRMT112, TRMT61A, TRMT61B, TRPV2, TSHZ1, TTC33, TTC39B, TUB, TUFT1, TULP3, TXNL4B, TYSND1, UAP1, UBE2B,
UBE2H, UBXN11, UBXN2A, UHRF1, UNC119B, UNC13C, UNKL, UQCC2, USP1, USP5, VCP, VKORC1L1, VPS54, WDR5, WDR55, WDR70, WRAP53, WWC1, XK, XRCC4, XTBD1, YWHAE, ZAP70, ZBTB47, ZCCHC4,
ZDHHC16, ZDHHC18, ZFPM2, ZFX, ZHX3, ZNF100, ZNF184, ZNF239, ZNF302, ZNF331, ZNF354A, ZNF394, ZNF433, ZNF451, ZNF557, ZNF593, ZNF655, ZNF670, ZNF697, ZNF738, ZNF91, ZNF92, ZSCAN5A, ZSCAN9, ZWINT
